Organism: Sus scrofa
Source: Gene Ontology annotations
Aspect: cellular component
Evidence codes: IBA biological aspect of ancestor; IEA electronic annotation

Genes annotated directly (4):
- LIN7A (lin-7 homolog A, crumbs cell polarity complex component): part of, IBA; IEA
- LIN7B (lin-7 homolog B, crumbs cell polarity complex component): part of, IBA; IEA
- LIN7C (lin-7 homolog C, crumbs cell polarity complex component): part of, IEA
- MPP7 (MAGUK p55 scaffold protein 7): part of, IEA

GO term: MPP7-DLG1-LIN7 complex
A heterotrimeric protein complex formed by the association of MMP7, DLG1 and either LIN7A or LIN7C; regulates the stability and localization of DLG1 to cell junctions.
Identifier: GO:0097025
Parent terms: is a plasma membrane protein complex; part of adherens junction
